GO0009311 oligosaccharide metabolic process
Homo sapiens, miEAA, miRWalk GO mature

microRNAs (14):
hsa-miR-1-3p, hsa-miR-124-3p, hsa-miR-192-5p, hsa-miR-193b-3p, hsa-miR-215-5p, hsa-miR-26b-5p, hsa-miR-30c-5p, hsa-miR-331-3p, hsa-miR-335-5p, hsa-miR-378a-5p, hsa-miR-423-3p, hsa-miR-615-3p, hsa-miR-769-5p, hsa-miR-877-3p
